Organism: Homo sapiens
Source: miEAA, NPInter mature

microRNAs (4):
hsa-miR-149-3p, hsa-miR-221-3p, hsa-miR-769-3p, hsa-miR-877-3p

microRNA set: SPAG5
